Organism: Danio rerio
Source: Gene Ontology annotations
Aspect: cellular component
Evidence codes: IBA biological aspect of ancestor; IEA electronic annotation; ISS sequence or structural similarity

Genes annotated directly (4):
- polr2d: part of, IBA; IEA
- polr2ea: part of, IEA
- polr2g: part of, ISS; IBA
- polr2i: part of, IBA; IEA

Genes annotated directly: part of, IBA (4):
polr2a polr2b polr2k polr2m

GO term: RNA polymerase II, core complex
RNA polymerase II, one of three nuclear DNA-directed RNA polymerases found in all eukaryotes, is a multisubunit complex; typically it produces mRNAs, snoRNAs, and some of the snRNAs. Two large subunits comprise the most conserved portion including the catalytic site and share similarity with other eukaryotic and bacterial multisubunit RNA polymerases. The largest subunit of RNA polymerase II contains an essential carboxyl-terminal domain (CTD) composed of a variable number of heptapeptide repeats (YSPTSPS). The remainder of the complex is composed of smaller subunits (generally ten or more), some of which are also found in RNA polymerases I and III. Although the core is competent to mediate ribonucleic acid synthesis, it requires additional factors to select the appropriate template.
Identifier: GO:0005665
Synonyms: DNA-directed RNA polymerase II, core complex
Parent terms: is a nuclear DNA-directed RNA polymerase complex; part of RNA polymerase II, holoenzyme
